# osmoregulated periplasmic glucan biosynthetic process

Organism: Escherichia coli K-12
Source: Gene Ontology annotations
Aspect: biological process
Evidence codes: IBA biological aspect of ancestor; IDA direct assay; IMP mutant phenotype

The chemical reactions and pathways resulting in the formation of osmoregulated periplasmic glucan.

Genes annotated directly (4):
- galU (UTP--glucose-1-phosphate uridylyltransferase): acts upstream of or within, IMP PMID:330527
- opgC (osmoregulated periplasmic glucans (OPG) biosynthesis protein C): acts upstream of or within, IMP PMID:10368134 | involved in, IBA
- opgE (phosphoethanolamine transferase OpgE): acts upstream of or within, IMP PMID:24228245
- opgH (osmoregulated periplasmic glucans biosynthesis protein H): acts upstream of or within, IDA PMID:6238027; IMP PMID:6365896 | involved in, IBA

Identifier: GO:1900727
Synonyms: osmoregulated periplasmic glucan anabolism; osmoregulated periplasmic glucan biosynthesis; osmoregulated periplasmic glucan formation; osmoregulated periplasmic glucan synthesis
Parent terms: is a glucan biosynthetic process
